# Corneal Allograft Rejection

Organism: Homo sapiens
Source: Harmonizome dataset DisGeNET Gene-Disease Associations
Set type: disease
Association: gene-disease associations curated from genetic association studies
Measurement: genetic association by data aggregation from genome-wide association and other genetic association studies

Genes (20):
- ALCAM (activated leukocyte cell adhesion molecule)
- ARG1 (arginase 1)
- CCL4 (C-C motif chemokine ligand 4)
- CCL4L1 (C-C motif chemokine ligand 4 like 1)
- CCL4L2 (C-C motif chemokine ligand 4 like 2)
- CXCL9 (C-X-C motif chemokine ligand 9)
- HSPA8 (heat shock protein family A (Hsp70) member 8)
- IL17A (interleukin 17A)
- MSC (musculin)
- P2RX1 (purinergic receptor P2X 1)
- P2RX2 (purinergic receptor P2X 2)
- P2RX3 (purinergic receptor P2X 3)
- P2RX4 (purinergic receptor P2X 4)
- P2RX5 (purinergic receptor P2X 5)
- P2RX6 (purinergic receptor P2X 6)
- P2RX7 (purinergic receptor P2X 7)
- P2RY1 (purinergic receptor P2Y1)
- P2RY2 (purinergic receptor P2Y2)
- PTPRC (protein tyrosine phosphatase receptor type C)
- THBS1 (thrombospondin 1)

Link: https://www.disgenet.org/browser/0/1/0/C1281914
